GO term: transcription elongation by RNA polymerase II
Species: Xenopus tropicalis
Database: Gene Ontology annotations
Description: The extension of an RNA molecule after transcription pausing and promoter clearance at an RNA polymerase II promoter by the addition of ribonucleotides catalyzed by RNA polymerase II.
Identifier: GO:0006368
Synonyms: RNA elongation from Pol II promoter; transcription elongation by RNA polymerase II promoter; transcription elongation from RNA polymerase II promoter
Parent terms: is a DNA-templated transcription elongation; part of transcription by RNA polymerase II
Child terms with annotated genes: maintenance of transcriptional fidelity during transcription elongation by RNA polymerase II (1); transcription elongation-coupled chromatin remodeling (3)
Aspect: biological process
Evidence codes: IBA biological aspect of ancestor; IEA electronic annotation; ISS sequence or structural similarity

Genes annotated directly (4):
- ctr9 (CTR9 homolog, Paf1/RNA polymerase II complex component): acts upstream of or within, ISS | involved in, IBA
- skic8 (SKI8 subunit of superkiller complex): acts upstream of or within, ISS
- paf1 (PAF1 homolog, Paf1/RNA polymerase II complex component): acts upstream of or within, IEA; ISS
- elp2 (elongator acetyltransferase complex subunit 2): acts upstream of or within, ISS

Genes annotated directly: acts upstream of or within, IEA | involved in, IBA (4):
- eaf1 (ELL associated factor 1)
- eaf2 (ELL associated factor 2)
- tcea1 (transcription elongation factor A (SII), 1)
- tcea3 (transcription elongation factor A (SII), 3)

Genes annotated directly: acts upstream of or within, IEA (12):
cdc73, ell, ell2, ell3, eloa, elob, eny2, gtf2f2, leo1, LOC100490835, LOC100497894, polr2m

Genes annotated directly: involved in, IBA (8):
- cdk9 (cyclin-dependent kinase 9)
- pcid2 (PCI domain containing 2)
- pbrm1 (polybromo 1)
- tceanc (transcription elongation factor A (SII) N-terminal and central domain containing)
- supt6h (SPT6 homolog, histone chaperone)
- supt5h (SPT5 homolog, DSIF elongation factor subunit)
- supt4h1 (SPT4 homolog, DSIF elongation factor subunit)
- elof1 (elongation factor 1)

Further genes annotated to more specific terms (2):
polr2i usp15
